# purine nucleoside phosphorylase deficiency

Organism: Mus musculus
Source: Rat Genome Database disease ontology annotations
Evidence codes: IAGP association of genotype and phenotype; ISO sequence orthology

A combined T cell and B cell immunodeficiency that is a rare autosomal recessive metabolic disorder that has material basis in mutation in the PNP gene and characterized mainly by decreased T-cell function.

Genes annotated directly (2):
- Pnp (purine-nucleoside phosphorylase): IAGP from MouseDO
- Pnp2 (purine-nucleoside phosphorylase 2): ISO from OMIM; ISO from ClinVar PMID:11444966; ISO from CTD PMID:9403342

Identifier: DOID:5813
Synonyms: deficiency of inosine phosphorylase; IMMUNODEFICIENCY DUE TO PURINE NUCLEOSIDE PHOSPHORYLASE DEFICIENCY; nucleoside phosphorylase deficiency; PNP deficiency; PNP-RELATED DISORDER
Parent terms: is a autosomal recessive disease; is a combined T cell and B cell immunodeficiency; is a purine-pyrimidine metabolic disorder
